# Sodium Dodecyl Sulfate

Organism: Homo sapiens
Source: Harmonizome dataset CTD Gene-Chemical Interactions
Set type: chemical
Association: gene-chemical associations by manual literature curation
Measurement: association by literature curation

An alkyl sulfate that has formula C12H25NaO4S. (Chemical Entities of Biological Interest Ontology, CHEBI_8984)

Genes (21):
- ABCC1 (ATP binding cassette subfamily C member 1 (ABCC1 blood group))
- AKT1 (AKT serine/threonine kinase 1)
- AREG (amphiregulin)
- CCL20 (C-C motif chemokine ligand 20)
- CCL27 (C-C motif chemokine ligand 27)
- CCL5 (C-C motif chemokine ligand 5)
- CD86 (CD86 molecule)
- CSF2 (colony stimulating factor 2)
- CXCL2 (C-X-C motif chemokine ligand 2)
- CXCL8 (C-X-C motif chemokine ligand 8)
- HSPB1 (heat shock protein family B (small) member 1)
- IFNG (interferon gamma)
- IL1A (interleukin 1 alpha)
- IL2 (interleukin 2)
- IL24 (interleukin 24)
- IL4 (interleukin 4)
- MAPK14 (mitogen-activated protein kinase 14)
- PSME3 (proteasome activator subunit 3)
- SERPINB3 (serpin family B member 3)
- TNF (tumor necrosis factor)
- VEGFA (vascular endothelial growth factor A)

Link: http://ctdbase.org/detail.go?type=chem&acc=D012967
